Breast_Troester06_21genes-down-sham_HME-CC
Homo sapiens, GeneSigDB

21 negative significant genes in sham-treated HME-CC cells removed AGI_HUM1_OLIGO from probe id column  splitted right column into Description and GeneBank/RefSeq Id

Tissue: Breast
Study organism: Human
Platform: Agilent_Human1A
Source paper: PMID 17150101, TableS1b1

Genes (14):
- BTG2 (BTG anti-proliferation factor 2)
- CA2 (carbonic anhydrase 2)
- CDKN1A (cyclin dependent kinase inhibitor 1A)
- FBXO2 (F-box protein 2)
- FXYD3 (FXYD domain containing ion transport regulator 3)
- GM2A (ganglioside GM2 activator)
- HSD17B2 (hydroxysteroid 17-beta dehydrogenase 2)
- INPP5D (inositol polyphosphate-5-phosphatase D)
- MBIP (MAP3K12 binding inhibitory protein 1)
- MYO18A (myosin XVIIIA)
- ST6GALNAC2 (ST6 N-acetylgalactosaminide alpha-2,6-sialyltransferase 2)
- SULF2 (sulfatase 2)
- TM7SF3 (transmembrane 7 superfamily member 3)
- TNFRSF14 (TNF receptor superfamily member 14)
